# familial partial lipodystrophy type 5

Organism: Xenopus tropicalis
Source: Alliance of Genome Resources disease annotations
Evidence codes: IEA electronic annotation

A familial partial lipodystrophy characterized by autosomal recessive inheritance that has material basis in mutation in the CIDEC gene on chromosome 3p25.

Associated genes (1):
- cidec (cell death inducing DFFA like effector c): implicated via orthology, IEA based on CIDEC (Hsa)

Identifier: DOID:0070203
Synonyms: CIDEC-RELATED CONDITION; CIDEC-RELATED FAMILIAL PARTIAL LIPODYSTROPHY; CIDEC-related FPLD; familial partial lipodystrophy associated with CIDEC mutations; FPLD5; LIPODYSTROPHY, FAMILIAL PARTIAL, TYPE 5
Parent terms: is a familial partial lipodystrophy; is a autosomal recessive disease
